Organism: Homo sapiens
Source: Harmonizome dataset NURSA Protein-Protein Interactions
Set type: interacting protein
Association: protein-protein associations by co-occurrence of proteins in complexes recovered using IP-MS
Measurement: protein complex by immuno-precipitation followed by mass spectrometry

Genes (3):
NCOR2, TBL1XR1, NCOR1

Gene list: GPS2
G protein pathway suppressor 2. This gene encodes a protein involved in G protein-mitogen-activated protein kinase (MAPK) signaling cascades. When overexpressed in mammalian cells, this gene could potently suppress a RAS- and MAPK-mediated signal and interfere with JNK activity, suggesting that the function of this gene may be signal repression. The encoded protein is an integral subunit of the NCOR1-HDAC3 (nuclear receptor corepressor 1-histone deacetylase 3) complex, and it was shown that the complex inhibits JNK activation through this subunit and thus could potentially provide an alternative mechanism for hormone-mediated antagonism of AP1 (activator protein 1) function. [provided by RefSeq, Jul 2008] (NCBI Entrez Gene Database, 2874)
Link: http://www.ncbi.nlm.nih.gov/gene/2874
